Transcription factor: ZNF575 (zinc finger protein 575)
Species: Homo sapiens
Database: DoRothEA, low-confidence levels D and E
Confidence scale: A (highest, curated) to E (lowest, predicted from motifs or co-expression)

Confidence E, positive mode of regulation (518):
LHPP, SLC22A17, EXOC3L4, TP53I3, OGG1, LRRC45, PAFAH1B3, RABEP2, TAPBPL, TYSND1, FASTK, LRFN4, LAGE3, BCL7C, COPS6, CALM3, LRFN1, SMO, MRPL48, PECR, GAL3ST4, GRPEL1, RNF187, CUTA, ZNF688,
RAB40B, ABCA2, DBP, XYLT2, APOBEC3F, TAX1BP3, ADGRA2, LRRC20, CYS1, EFS, EXOSC5, HEMK1, RALGPS1, SRD5A1, TSLIG3C, ITFG2, EPB41L1, RAB7B, PTX3, DYNLL1, APOBEC3C, AAMDC, MAN1C1, DIAPH1, SERF2,
MZT2B, LMF2, CBLB, MMP11, CAPS, LSM4, MIB2, GALT, USF2, ASIC1, TMEM39B, RTL8C, ACE, PTPA, TMEM14A, UBQLN1, DGKZ, TET1, CPNE2, TTC36, DHX15, COG4, ZNF800, SLC7A2, TRIP12,
PXMP4, MORN1, EIF3A, COMMD7, MAPK10, AZIN2, AIP, PLD4, IFI27L2, PPM1M, SIRT2, ETF1, LGALS1, PCOLCE, NME3, PIN4, HIPK2, SOX12, MAN1B1, PPCDC, EHMT2, PLD3, ABCB9, HEMK2, GJC2,
ISG15, FAM50B, PSMD12, CEBPZ, SVBP, TRIM17, C2orf81, TAB1, LTBP4, MTMR11, ZNF414, LRRC75A, TMEM8B, KAZALD1, SPON2, NOXA1, ANOS1, PHC2, FLYWCH2, GNL3, MRPS34, SLC33A2, ABHD14B, SHARPIN, SLC19A2,
ST3GAL2, GM2A, COPZ2, KDM8, SMARCAL1, MPND, TMEM218, RNF208, SH2B1, LTB, GSDMD, CNPY4, MSRB2, OCEL1, CHRNB1, S100B, STOML1, DGCR6L, REX1BD, TMEM219, RTL8A, NUCB1, ALKBH7, SEMA4F, AGRN,
CHCHD6, SSBP4, TMEM175, RCOR2, IL11RA, RRAS, NAALADL1, FAM89B, ISLR, MIR1915HG, LRRN2, NDUFS7, OAF, ZNF428, PRXL2B, NIPSNAP1, TRAF2, ATP6V0E2, CTBP1, LDOC1, OSGEPL1, UBTF, QDPR, CCDC61, MAN2B2,
PARP10, MISP3, PAGR1, TCP1, AMOT, DDX21, CCDC28B, TRAPPC1, TSC2, CCDC106, DNTTIP2, DENND6B, SLC2A4RG, HSD3B7, DYRK1B, CYP4F12, CIROZ, SELENBP1, TMEM25, TCEA2, GAMT, SPAG8, ATF6, CMTM5, PAQR4,
CXXC5, CCS, MRPL34, ATP5IF1, GAL3ST1, CUL1, EFEMP2, HOXA3, PMVK, NDUFB7, ANGPTL4, ASPA, DOK4, PRR12, NDUFA3, VILL, EMC10, KIAA1755, TNFSF12, CHID1, CMBL, ADAMTS13, ENPP3, VKORC1, FAM178B,
ZNF511, PARP3, TEDC1, OSBPL7, NDUFC1, ASB9, LAMTOR4, TMEM221, SARDH, LGALS3BP, SEMA3B, TBK1, BZW1, NT5M, OXER1, SPSB4, SHISA4, BCAS4, CC2D2A, RITA1, NENF, LPCAT4, ZMAT5, WDR43, DHRS1,
KCMF1, COL16A1, IGSF8, TECR, MGMT, ARHGEF40, FOXS1, HDAC11, NDN, SCX, SLC7A1, FKBP5, ARHGAP15, ROGDI, ADAMTSL2, NME4, TBCB, LDLRAP1, IFFO1, MZT2A, MARVELD1, ZFTA, SPTBN4, DMAC1, SYP,
HVCN1, AAAS, WAPL, WDR26, ELP6, GLI4, ELL2, CZIB, SEMA5B, LRP3, ARMC8, CCDC159, ABHD1, SPACA9, SIRT3, COL6A1, RGS11, PIP4K2B, FAM117A, TSPAN4, TMEM143, OAS1, GIPC1, NAA38, OLFML1,
OAS3, FBF1, MOSPD3, PNKD, MAP2K2, THEM6, ABCB8, DHX36, PYROXD2, RAB3A, PHPT1, SNHG28, NREP, INO80E, PRKAR1B, RUSC1, SCN2B, PODXL2, TCEA3, KHK, FHIP2A, KY, IFI27L1, TMEM161A, ZNF362,
PPP2R3B, IFIT1, KIF6, ALAD, ZPR1, CLIP2, METTL26, ADCK1, B4GAT1, VAMP1, ARVCF, ZNF74, PRMT2, INF2, SMIM29, SH3GLB2, IQSEC2, PRMT7, BSCL2, APOBEC3G, TRIL, FKBP9, CRIP1, SLC16A2, NTHL1,
INPP5J, CLINT1, THAP8, COMMD6, TP53I13, HCFC1R1, NCDN, ZNF618, CAVIN3, C16orf86, HSD11B1L, ARHGAP33, CDV3, ATP5F1D, TNFSF4, BANF1, KLC4, NEK11, RXRG, DNPH1, SMIM1, MMP23B, LRRC75B, UBE2D4, IFT27,
C3orf18, RBCK1, NRM, NYNRIN, HAAO, YIF1B, C21orf58, SELENOI, COQ4, RB1CC1, HIBCH, AKR7A2, KLHL35, ACBD4, RNASEH2A, NOSIP, MAP1LC3B, GLUL, ZFYVE19, DGAT1, SLC25A11, NLE1, ACAP3, REM1, ACOX2,
TRERF1, ANKRD28, SPATC1L, CLEC11A, METRN, CHADL, DGLUCY, SPIN2B, C1QTNF6, MAD1L1, PCED1B, UTP4, AKR1A1, PTPN18, ZNF423, TCTA, MMP15, SNAPC2, CIMIP6, AGPAT1, HFE, VEGFB, MDGA1, HIRIP3, NLGN3,
RFLNA, KHDC1, FOXO6, SIGIRR, CTF1, SLC25A45, RARG, CERCAM, B3GNT9, KIF15, NUDT14, GALM, CYB561A3, MAMSTR, YBX3, CDK5, TTLL1, FKBP2, FKBP8, CCM2L, HIPK3, PACS2, FCGRT, SCRN2, PGAP2,
LLGL1, SLC36A4, CCDC102A, ZDHHC9, MAGED2, LARP1B, PLAC9, PCBP4, BTBD6, MVB12A, CHST14, PDZD11, GSTM4, C1QTNF2, SNUPN, HDDC3, SELENOW, ECHS1, UBA7, BTBD2, EPDR1, PGAP3, SOD2, ZNF775, TMEM107,
ABHD14A, PPP2R5D, LPCAT3, PLEKHG5, PIGU, LTBP3, PODNL1, DYNC2I2, UBE2D3, MANEAL, STMN3, ETV2, PDZD7, IFI6, GSTK1, FAM181B, CAMK2A, NAT14, RARRES2, CNPY3, PSME4, EPHX2, MAGED1, TLL2, DCPS,
PIN1, DDAH2, FGFBP3, KLHDC9, HEXIM2, LENG1, THBS3, NHLRC4, QPRT, TMEM42, TRANK1, PDLIM2, RNF207, UQCC2, FDXR, ANKRD13C-DT, FAM78B, PNMA8B
